Gene list: TG(18:3(6Z,9Z,12Z)/22:1(13Z)/22:5(4Z,7Z,10Z,13Z,16Z))
Species: Homo sapiens
Database: Harmonizome dataset HMDB Metabolites of Enzymes
Link: http://www.hmdb.ca/metabolites/HMDB53033
Set type: metabolite
Association: protein-metabolite associations by manual literature curation
Measurement: association by literature curation

Genes (34):
APOA1, APOB, APOC3, PNLIP, APOE, MOGAT3, CD36, PNLIPRP1, P4HB, CES1, PLB1, LPL, LIPE, MGLL, PNLIPRP2, MOGAT2, LIPF, CPT1A, CETP, LIPC, SLC27A1, APOA5, MTTP, LIPG, CPT1B,
CEL, PNPLA4, LIPA, DGAT1, APOA4, MOGAT1, PNPLA3, CPT2, DGAT2
